Organism: Homo sapiens
Source: TransmiR v3, ChIP-seq

Level 1: binding at a predicted promoter (4):
- hsa-mir-12136
- hsa-mir-499a
- hsa-mir-6889
- hsa-mir-7-3

Level 2: binding at a promoter supported by high-throughput data (1):
- hsa-mir-6084

Transcription factor: ZBTB24 (zinc finger and BTB domain containing 24)
